# NONMMUG020045

Organism: Mus musculus
Source: miEAA, NPInter mature

microRNAs (4):
mmu-miR-135a-5p mmu-miR-135b-5p mmu-miR-154-5p mmu-miR-335-5p
